cellular response to fluid shear stress
Macaca mulatta, Gene Ontology annotations

Any process that results in a change in state or activity of a cell (in terms of movement, secretion, enzyme production, gene expression, etc.) as a result of a fluid shear stress stimulus. Fluid shear stress is the force acting on an object in a system where the fluid is moving across a solid surface.

Identifier: GO:0071498
Parent terms: is a cellular response to stress; is a response to fluid shear stress
Child terms with annotated genes: cellular response to laminar fluid shear stress (13); vascular endothelial cell response to fluid shear stress (10)
Aspect: biological process
Evidence codes: IEA electronic annotation; ISS sequence or structural similarity

Genes annotated directly (1):
- MTSS1 (MTSS I-BAR domain containing 1): involved in, ISS

Genes annotated directly: involved in, IEA (6):
HAS2, HDAC3, KLF2, NFE2L2, PKD2, PLEC

Further genes annotated to more specific terms (12):
- SOCS5 (suppressor of cytokine signaling 5)
- ADCY1 (adenylate cyclase 1)
- MAPK7 (mitogen-activated protein kinase 7)
- ADCY6 (adenylate cyclase 6)
- ADCY9 (adenylate cyclase 9)
- KLF4 (KLF transcription factor 4)
- ADCY4 (adenylate cyclase 4)
- ADCY5 (adenylate cyclase 5)
- ADCY2 (adenylate cyclase 2)
- ADCY8 (adenylate cyclase 8)
- ADCY3 (adenylate cyclase 3)
- ADCY7 (adenylate cyclase 7)
